Organism: Danio rerio
Source: Alliance of Genome Resources disease annotations
Evidence codes: IEA electronic annotation

Associated genes (5):
- cldn10a (claudin 10a): implicated via orthology, IEA based on CLDN10 (Hsa)
- cldn10b (claudin 10b): implicated via orthology, IEA based on CLDN10 (Hsa)
- cldn10c (claudin 10c): implicated via orthology, IEA based on CLDN10 (Hsa)
- cldn10d (claudin 10d): implicated via orthology, IEA based on CLDN10 (Hsa)
- cldn10e (claudin 10e): implicated via orthology, IEA based on CLDN10 (Hsa)

Disease: HELIX syndrome
A syndrome characterized by hypohidrosis, electrolyte imbalance, lacrimal gland dysfunction, ichthyosis, and xerostomia that has material basis in homozygous mutation in the CLDN10 gene on chromosome 13q32.
Identifier: DOID:0070746
Synonyms: HELIX; hypohidrosis, electrolyte imbalance, lacrimal gland dysfunction, ichthyosis, and xerostomia
Parent terms: is a autosomal recessive disease; is a trichothiodystrophy; is a syndrome; is a Water-Electrolyte Imbalance; is a Hyperhidrosis; is a Xerostomia
